host-mediated perturbation of viral RNA genome replication
Sus scrofa, Gene Ontology annotations

A process in which a host organism alters or subverts viral RNA genome replication.

Identifier: GO:0044830
Synonyms: modulation by host of viral RNA genome replication; regulation by host of viral RNA genome replication
Parent terms: is a host-mediated perturbation of viral process
Regulates: regulates viral RNA genome replication
Aspect: biological process
Evidence codes: IEA electronic annotation

Genes annotated directly: involved in, IEA (4):
- FBXL2 (F-box and leucine rich repeat protein 2)
- FMR1 (Fragile X messenger ribonucleoprotein 1)
- PHB1 (prohibitin 1)
- TMEM41B (transmembrane protein 41B)
